microRNA set: CPT1B
Species: Homo sapiens
Database: miEAA, NPInter mature

microRNAs (1):
- hsa-miR-1229-3p
